Organism: Bos taurus
Source: Gene Ontology annotations
Aspect: molecular function
Evidence codes: IEA electronic annotation; ISS sequence or structural similarity

Genes annotated directly (1):
- DHRS7B (dehydrogenase/reductase 7B): enables, IEA; ISS

GO term: acylglycerone-phosphate reductase (NADP+) activity
Catalysis of the reaction: 1-hexadecanoyl-sn-glycero-3-phosphate + NADP+ = 1-hexadecanoylglycerone 3-phosphate + H+ + NADPH.
Identifier: GO:0000140
Synonyms: 1-acyldihydroxyacetone-phosphate reductase activity
Parent terms: is a oxidoreductase activity, acting on the CH-OH group of donors, NAD or NADP as acceptor
